Organism: Drosophila melanogaster
Source: FlyEnrichr library GO Biological Process GeneRIF Predicted zscore
Set type: genes predicted for the term from their co-expression with genes already linked to it

Genes (94):
- Wdr62 (WD repeat domain 62)
- Men (Malic enzyme)
- mlt (mulet)
- SPE (Spatzle-Processing Enzyme)
- eas (easily shocked)
- Rim2 (Replication in mitochondria 2)
- mil (milkah)
- betaTub97EF (beta-Tubulin at 97EF)
- Dif (Dorsal-related immunity factor)
- Est-6 (Esterase 6)
- Mlp84B (Muscle LIM protein at 84B)
- Oda (Ornithine decarboxylase antizyme)
- HDAC6 (Histone deacetylase 6)
- Mtpbeta (Mitochondrial trifunctional protein beta subunit)
- Marf (Mitochondrial assembly regulatory factor)
- gzl (godzilla E3 ubiquitin protein ligase)
- mxt (mextli)
- Pink1 (PTEN-induced putative kinase 1)
- Thor (thor)
- Acer (Angiotensin-converting enzyme-related)
- Kank (kank)
- mino (minotaur)
- Pcyt2 (Phosphocholine cytidylyltransferase 2)
- Esyt2 (Extended synaptotagmin-like protein 2)
- Indy (I'm not dead yet)
- Gpdh1 (Glycerol-3-phosphate dehydrogenase 1)
- Root (Rootletin)
- Idh (Isocitrate dehydrogenase)
- mAcon1 (Mitochondrial aconitase 1)
- D2hgdh (D-2-hydroxyglutaric acid dehydrogenase)
- anchor (anchor)
- Gba1b (Glucocerebrosidase 1b)
- bb8 (big bubble 8)
- Aldh (Aldehyde dehydrogenase)
- tsl (torso-like)
- toc (toucan)
- Fmo-2 (Flavin-containing monooxygenase 2)
- Amph (Amphiphysin)
- CLIP-190 (Cytoplasmic linker protein 190)
- Tps1 (Trehalose-6-phosphate synthase 1)
- foxo (forkhead box, sub-group O)
- whd (withered)
- Desat1 (Desaturase 1)
- nec (necrotic)
- PKD (Protein Kinase D)
- Plp (Pericentrin-like protein)
- Mical (Molecule interacting with CasL)
- Eno (Enolase)
- Mst77F (Male-specific transcript 77F)
- Cul3 (Cullin 3)
- CG14740 (uncharacterized protein)
- Iris (iris)
- bgm (bubblegum)
- LpR1 (Lipophorin receptor 1)
- CG6178 (uncharacterized protein)
- PGRP-LC (Peptidoglycan recognition protein LC)
- Clk (Clock)
- Sap-r (Saposin-related)
- Spn42Dd (Serpin 42Dd)
- cry (cryptochrome)
- Mpc1 (Mitochondrial pyruvate carrier)
- Tango1 (Transport and Golgi organization 1)
- speck (speck)
- Acsl (Acyl-CoA synthetase long-chain)
- CrzR (Corazonin receptor)
- sals (sarcomere length short)
- Srpk79D (Serine-arginine protein kinase at 79D)
- Zasp66 (Z band alternatively spliced PDZ-motif protein 66)
- Gk1 (Glycerol kinase 1)
- modSP (modular serine protease)
- sws (swiss cheese)
- wupA (wings up A)
- Lpin (Lipin)
- cmb (combover)
- ACC (Acetyl-CoA carboxylase)
- Rhau (RHAU helicase)
- Lectin-galC1 (Galactose-specific C-type lectin)
- sls (sallimus)
- ATP7 (ATP7)
- Npl4 (Nuclear protein localization 4)
- Nha2 (Na[+]/H[+] hydrogen antiporter 2)
- Zasp52 (Z band alternatively spliced PDZ-motif protein 52)
- mib2 (mind bomb 2)
- fbl (fumble)
- Alas (Aminolevulinate synthase)
- jar (jaguar)
- pug (pugilist)
- SdhB (Succinate dehydrogenase, subunit B (iron-sulfur))
- if (inflated)
- Strn-Mlck (Stretchin-Mlck)
- up (upheld)
- Duba (Deubiquitinating enzyme A)
- Fhos (Formin homology 2 domain containing)
- wat (waterproof)

Gene list: negative regulation of triglyceride biosynthetic process (GO:0010868)
